Gene set: NCI-H1573
Species: Homo sapiens
Database: Harmonizome dataset COSMIC Cell Line Gene Mutation Profiles
Description: disease: adenocarcinoma (lung primary) (Cell Line Ontology, CLO_0008002)
Set type: cell line
Association: gene-cell line associations by mutation of gene in cell line
Measurement: gene mutation by data aggregation

Genes (1757):
A1CF, A2M, A2ML1, AAAS, AADACL3, ABCA12, ABCA13, ABCA5, ABCA6, ABCC12, ABCC2, ABCC3, ABCC9, ABCG1, ABCG2, ABCG8, ABHD14A, ABRAXAS2, ABTB3, ACBD5, ACKR3, ACOX3, ACSBG1, ACSL3, ACSL6,
ACSM1, ACSM2B, ACTL9, ACTN2, ACTN4, ACTR1B, ACTR6, ACVR2B, ACY1, ADAM12, ADAM15, ADAM23, ADAM29, ADAM32, ADAMTS12, ADAMTS18, ADAMTS19, ADAMTS2, ADAMTS20, ADAMTSL3, ADARB1, ADCY10, ADCY5, ADD2, ADD3,
ADGRG3, ADGRG4, ADGRG5, ADGRL2, ADGRL3, ADGRL4, ADGRV1, ADORA3, ADRA1A, ADRA2A, ADRB2, AEN, AFAP1L2, AFF2, AFF3, AGBL1, AGFG2, AGMO, AGO2, AHCTF1, AHNAK, AKAP13, AKAP8L, AKNA, AKR1B1,
AKR7L, AKT2, ALB, ALDH1L1, ALDH7A1, ALG6, ALKBH3, ALOXE3, ALPK3, AMHR2, AMOT, AMPD2, AMY2B, ANAPC1, ANK2, ANKRD11, ANKRD17, ANKRD18A, ANKRD24, ANKRD30A, ANKRD35, ANKRD36C, ANKRD52, ANKRD60, ANKS1A,
ANO1, ANO3, ANO4, ANP32CP, ANXA9, AP3S1, AP4E1, APBA2, APLF, APOB, ARC, ARFGEF3, ARHGAP1, ARHGAP21, ARHGEF6, ARID3B, ARPP21, ARRB1, ARSA, ASAP1, ASAP3, ASIC2, ASPM, ASXL1, ATAD5,
ATF7IP, ATM, ATP10A, ATP10B, ATP1A1, ATP1A1-AS1, ATP2A1, ATP2B1, ATP2B3, ATP6V1E1, ATP7A, ATP7B, ATP8A1, ATP8B2, ATP9A, ATRNL1, AUNIP, AXDND1, BABAM1, BACH1, BAHCC1, BAP1, BAZ1A, BAZ2A, BCAN,
BCAT1, BCL2L13, BCLAF1, BCR, BHMT, BICC1, BICD2, BIRC6, BIVM, BLM, BLNK, BLTP1, BLTP3A, BMP2K, BMP2KL, BMP8B, BMPR1A, BNC2, BPIFA1, BPTF, BRINP2, BRIP1, BRMS1L, BRSK2, BSDC1,
BSN, BSX, BTD, BTN1A1, BTN2A2, BTN3A1, BTNL9, BTRC, C1QL1, C1QTNF2, CACNA1C, CACNA1E, CACNA1F, CACNA1S, CACNA2D1, CACNB4, CADM1, CADM2, CADPS, CALCRL, CALHM2, CAMK4, CAMKK2, CAPZA3, CASKIN1,
CASP7, CASP8AP2, CASR, CASS4, CATSPERT, CBLIF, CBR3, CBS, CCDC14, CCDC140, CCDC144A, CCDC144BP, CCDC150, CCDC152, CCDC169, CCDC175, CCDC39, CCDC88B, CCL25, CCM2, CCN6, CCNA1, CCNC, CCNDBP1, CCSER1,
CCSER2, CCT8, CCT8L2, CD109, CD1B, CD248, CD276, CD300E, CD34, CD69, CD80, CD93, CDC20, CDC7, CDCP1, CDCP2, CDH11, CDH12, CDH17, CDH23, CDH24, CDH5, CDH7, CDH9, CDK5RAP1,
CDKL5, CEACAM6, CELF6, CELSR2, CEP112, CEP120, CEP170B, CEP70, CEP76, CEP85, CEPT1, CERKL, CFAP184, CFAP46, CFAP57, CFAP91, CFAP97, CFH, CFHR2, CGNL1, CHAF1A, CHD5, CHD8, CHML, CHMP4A,
CHODL, CHRD, CHRM3, CHRM5, CHRNA1, CHST8, CIC, CKAP5, CLC, CLCN3, CLCNKB, CLDN17, CLEC16A, CLEC7A, CLPB, CLRN3, CLSTN2, CLVS2, CMA1, CNDP1, CNGB3, CNTNAP1, COCH, COL14A1, COL17A1,
COL19A1, COL4A1, COL4A2, COL4A3, COL5A2, COL6A1, COLEC12, COMMD2, COPA, COPS2, CORO2A, CPA1, CPE, CPN2, CPNE3, CPSF3, CPT1A, CPVL, CPXM2, CR1, CRABP1, CRAMP1, CRB1, CRB2, CRIPAK,
CRISP1, CRISPLD1, CRMP1, CRX, CRYBA4, CRYBG3, CRYM, CSF2RB, CSMD1, CSMD2, CSMD3, CSNK1A1L, CST1, CTDSPL, CTNNA3, CTNND1, CTNND2, CUBN, CUL4B, CUX2, CWF19L2, CXCL16, CYLC2, CYP11A1, CYP11B2,
CYP26C1, CYP2C18, CYP2C9, CYP46A1, CYP4A22, CYP4F8, CYSLTR1, DAAM1, DACH1, DACT1, DACT3, DARS2, DCAF5, DCC, DCHS1, DCHS2, DDI2, DDN, DDX12P, DDX19A, DDX21, DDX54, DDX60, DDX60L, DEFB123,
DELE1, DENND2C, DENND4A, DENND5B, DES, DET1, DGKA, DGKE, DHFR2, DHRS9, DHX57, DIO3, DIPK1A, DIRAS3, DIS3, DLG2, DLX3, DLX6, DMD, DMGDH, DNAH17, DNAH3, DNAH5, DNAH7, DNAH9,
DNAI3, DNAJA2, DNAJC13, DNASE1L3, DNER, DOCK1, DOCK2, DOCK4, DOCK6, DOCK7, DOK5, DOK7, DOP1B, DPH6, DPP10, DPYD, DRAM2, DRC11, DRC7, DRD3, DRP2, DSCAM, DSG3, DSG4, DSN1,
DSP, DST, DUOX2, DUXA, DVL2, DYNC2H1, DYSF, DZIP1L, E2F7, ECM1, ECT2, EDEM3, EDN3, EEF1A2, EEF1B2, EFCAB11, EFCAB3, EFCAB6, EFCAB8, EFHD1, EGF, EHHADH, EIF1AD, EIF3I, EIF4G1,
ELAVL2, ELOA, ELOVL4, ELP1, EMILIN1, EMILIN2, EML4, EML5, ENAM, ENO3, ENOX2, ENPEP, ENPP7, ENTHD1, ENTPD1, ENTPD7, EP400, EPAS1, EPB41L1, EPB41L3, EPG5, EPHA10, EPHA2, EPHA5, EPHA6,
EPHA7, EPHA8, ERBB3, ERBB4, ERCC5, ERG, ERICH6B, ERVW-1, ESRP2, ESS2, ETNPPL, EXD2, EXOC6B, EXOC7, EXTL1, F13B, F2R, F8, FADS3, FAIM2, FAM110B, FAM124A, FAM135B, FAM13C, FAM153CP,
FAM170A, FAM171A2, FAM187B, FAM199X, FAM47A, FAM47C, FAM90A1, FAM9C, FANCF, FANCM, FAS, FASTKD2, FAT2, FAT3, FAT4, FBN1, FBRS, FBXW7, FBXW9, FCGR1A, FCGR3B, FCHSD2, FCRL1, FFAR4, FGF13,
FHL1, FILIP1L, FLACC1, FLG, FLG2, FLT1, FMN1, FMNL1, FNDC7, FNIP1, FOLH1, FOLR3, FOXO3, FOXP1, FRG2, FRG2B, FRG2C, FRYL, FSCN3, FSIP2, FSTL5, FTHL17, FTMT, FUCA1, FUT9,
FXYD2, FZD10, G3BP1, GAA, GAB1, GABRA6, GABRB2, GABRR3, GALC, GALNT11, GALNT15, GALNTL6, GANC, GAREM2, GARRE1, GARS1, GAS7, GATA3, GATAD1, GCKR, GCN1, GDA, GDF11, GDPD4, GEMIN5,
GEN1, GFAP, GFOD1, GFRA1, GGTLC1, GHSR, GIN1, GJA8, GLB1L2, GLDN, GLG1, GLI2, GLI3, GLIS1, GNAS, GOLM2, GOSR1, GP2, GPAA1, GPC2, GPR132, GPR135, GPR143, GPR149, GPR152,
GPR87, GPRC5B, GPRC6A, GPRIN1, GPS1, GRAMD4, GREB1, GRHL1, GRIA1, GRIA2, GRIA4, GRID1, GRID2, GRIK5, GRIN2A, GRIN2B, GRIN2C, GRIN3B, GRK7, GRM5, GRM8, GRPEL1, GRPR, GSAP, GSDMB,
GSTCD, GTF2E2, GTF2F1, GTF2H3, GYS2, H2AC25, H2BC4, H3-5, H4C8, HABP2, HASPIN, HAUS1, HCK, HCRTR1, HDAC8, HDC, HDHD5, HDX, HEATR3, HECW2, HEG1, HELZ, HERC5, HHIPL1, HIVEP3,
HJV, HKDC1, HMCN1, HMGCR, HMOX2, HOMER1, HOXA7, HOXB9, HOXD11, HOXD3, HOXD8, HS3ST3B1, HSD17B12, HSD17B4, HSF5, HSPA6, HSPA8, HSPA9, HSPE1, HTR1A, HTR3A, HTT, HYDIN, IFITM5, IFRD2,
IFT172, IFT38, IFT74, IGDCC3, IGFBP2, IKZF3, IKZF4, IL12RB2, IL18RAP, IL1RAPL1, IL23R, IL36R, IL7R, ILF3, INHA, INHBE, INPP5B, INPP5K, INPPL1, INTS1, INTS7, IQCK, IQSEC3, IRAK1, IRF7,
IRX6, ISG20, ISM2, ITCH, ITGA10, ITGA2, ITGA2B, ITGA4, ITGA6, ITGA7, ITGA9, ITGAL, ITGAX, ITIH3, ITIH4, ITPRID2, ITSN1, JADE2, JAK2, JAKMIP3, JCAD, JMY, JPH4, KANSL1, KANSL2,
KARS1, KATNIP, KCNA1, KCNB2, KCNG4, KCNH5, KCNIP4, KCNJ16, KCNJ4, KCNK9, KCNMA1, KCNS2, KCNT1, KCNV1, KCTD15, KCTD16, KDM3A, KDR, KEAP1, KHK, KIAA0825, KIAA1755, KIAA2013, KIF15, KIF20A,
KIF21A, KIF21B, KIF26A, KIF2B, KIF2C, KIF3A, KIF3B, KIF5A, KIT, KLC4, KLHL1, KLHL10, KLHL2, KLHL34, KLHL6, KLHL9, KLRB1, KMT2D, KNL1, KNTC1, KRAS, KRIT1, KRT24, KRT85, KRT9,
KRTAP10-8, KRTAP19-5, KRTAP21-1, KRTAP5-1, KRTAP9-4, KSR2, KYNU, LAMA1, LAMA2, LAMA4, LAMB2, LAMB4, LAMC1, LAMC2, LANCL2, LAP3, LAPTM5, LARP6, LARP7, LATS1, LAX1, LCORL, LCP2, LCT, LEMD1,
LGALS14, LGALS3BP, LGR6, LHX8, LIFR, LILRB5, LIMCH1, LIME1, LIMK1, LIMK2, LINGO2, LMBRD2, LPA, LPIN3, LPXN, LRATD2, LRCH2, LRIT1, LRP12, LRP2, LRP5, LRRC15, LRRC23, LRRC36, LRRC53,
LRRC66, LRRC7, LRRC8C, LRRCC1, LRRFIP1, LRRFIP2, LRRK2, LRTM2, LTBR, LTK, LTN1, LUZP2, MACF1, MAEA, MAEL, MAGEB16, MAGED1, MAGI1, MAGI2, MAML1, MAN2A2, MAP1B, MAP2K7, MAP3K3, MAP3K4,
MAP4, MAP7, MAPK15, MARK1, MAST4, MATN4, MAU2, MBD1, MBD3L1, MBD6, MCF2L, MCM5, MCM6, MCTP2, MDGA2, MECP2, MED12L, MED14, MED4, MEGF10, MEOX2, METTL9, MFAP2, MFNG, MFSD6,
MGAM, MGAT4B, MICAL2, MID1, MIGA1, MKI67, MKNK1, MKRN3, MLH1, MLH3, MLNR, MLPH, MLXIPL, MMEL1, MMP19, MMRN1, MNX1, MOCS1, MON2, MORC2, MORF4L1, MORF4L2, MOV10, MPDZ, MPO,
MPP2, MPPE1, MPRIP, MRE11, MRGPRX2, MROH2B, MRPL10, MRPL49, MS4A14, MS4A7, MTBP, MTERF1, MTERF3, MTM1, MUC12, MUC16, MUC17, MUC19, MUC4, MUC5AC, MUC5B, MUC6, MUTYH, MXD3, MYBPC1,
MYCBP2, MYEF2, MYH11, MYH13, MYH4, MYH8, MYLK2, MYO16, MYO1A, MYO1C, MYO1D, MYO5A, MYO5B, MYO5C, MYO9A, MYO9B, MYOF, MYOM2, N4BP2, NAA11, NAALAD2, NALCN, NAMPTP1, NANOG, NANOS2,
NAXD, NBAS, NBEA, NBPF10, NCKAP1, NCOR1, NCOR2, NDFIP1, NDST4, NEB, NEFH, NEFM, NEK1, NELFA, NEMF, NENF, NETO1, NEUROD4, NFATC2IP, NFIB, NFIC, NGFR, NINL, NKX6-2, NLGN1,
NLRP9, NOBOX, NOC4L, NOS1AP, NOTCH4, NOX3, NPM1, NPNT, NPVF, NPY1R, NR2E3, NR3C2, NR4A3, NRG3, NRXN1, NSG2, NSMCE3, NSUN2, NSUN5, NT5C1A, NT5DC3, NTN4, NUAK1, NUDCD1, NUDT10,
NUP153, NUP160, NXF2B, NYAP2, NYX, OAZ1, OBSCN, OBSL1, OC90, ODAD1, OGDHL, OLFM3, OLFML2B, OPA1, OPRD1, OR10AG1, OR10G3, OR10G8, OR10J1, OR10K1, OR10Q1, OR10V1, OR13C3, OR13C5, OR13D1,
OR13G1, OR14A16, OR2C3, OR2G3, OR2L13, OR2L1P, OR2L3, OR2L8, OR2M7, OR2T12, OR2T33, OR2T34, OR2V2, OR2W3, OR4C13, OR4C5, OR4K15, OR4M1, OR4N2, OR52A5, OR52E4, OR5A2, OR5B21, OR5B3, OR5D14,
OR5M8, OR5M9, OR5P3, OR5T2, OR6F1, OR6K2, OR6K6, OR6M1, OR6N2, OR6Q1, OR8A1, OR8D4, OR8K1, OR8U3, OR9K2, OR9Q1, ORAI1, OSBPL1A, OSBPL6, OSTF1, OTOF, OTOGL, OTOL1, OTOP1, OTUB1,
OTX2, P2RY13, P3H2, P4HA2, P4HA3, PAG1, PAGE1, PALLD, PAPPA, PAPPA2, PAQR4, PARP14, PAX6, PBX1, PCCB, PCDH1, PCDH15, PCDH20, PCDHA11, PCDHA13, PCDHA4, PCDHA7, PCDHB13, PCDHB14, PCDHB15,
PCDHB16, PCDHB18P, PCDHB4, PCDHB7, PCDHB8, PCDHGA11, PCDHGB1, PCDHGB7, PCDHGC4, PCLO, PCNT, PCSK1, PCSK6, PDCD6IP, PDE1A, PDE2A, PDE4B, PDE4DIP, PDE8B, PDGFRA, PDLIM5, PDXDC2P-NPIPB14P, PDZRN4, PEAK1, PECR,
PEG10, PEX11A, PEX5L, PEX6, PGAM1, PGAP1, PHF2, PHGDH, PHIP, PHKA2, PHLDB1, PHOX2B, PHRF1, PHTF1, PHYHIP, PIAS1, PIEZO2, PIF1, PIGR, PIGS, PIK3AP1, PIK3C2G, PIK3C3, PIK3R1, PIKFYVE,
PINX1, PISD, PIWIL2, PIWIL3, PJA2, PKD1, PKD1L2, PKDREJ, PLA2G3, PLA2G4D, PLAAT2, PLCB1, PLCB2, PLCXD3, PLEC, PLEKHA5, PLEKHG3, PLEKHO2, PLEKHS1, PLG, PLPP4, PLTP, PLXNA1, PLXNA2, PLXNB1,
PLXNC1, PMS2P3, PNLIPRP3, PNPLA8, POLDIP3, POLE4, POLQ, POLR2C, POLR3E, POM121L12, POPDC1, POR, POSTN, POTEA, POU2F3, POU3F1, POU3F4, PPARD, PPFIA2, PPFIA4, PPP1R12C, PPP1R15B, PPP1R3A, PPP2R5C, PPP6R2,
PRAMEF1, PRAMEF17, PRAMEF2, PRDM15, PRDM16, PRDM6, PRDM9, PREX2, PRF1, PRG4, PRIM2, PRKCI, PRKDC, PRMT7, PROX1, PRPF4, PRR16, PRR19, PRR4, PRRC2B, PRRC2C, PRSS1, PRUNE2, PSD3, PSD4,
PSEN2, PSG11, PSG6, PSG8, PSIP1, PSMB11, PSTPIP2, PTCHD3, PTCRA, PTDSS2, PTK6, PTPN11, PTPN3, PTPRF, PTPRT, PTPRZ1, PUS1, PWP2, PYGL, PYHIN1, QSER1, RAB11A, RAB11FIP1, RABGAP1L, RAG2,
RAI14, RALGAPA2, RAMAC, RANBP3L, RAPGEF6, RASAL3, RASGRF1, RASIP1, RBM28, RBM46, RBMX, RC3H2, RECQL4, REG1B, RELN, RET, RGS18, RGS7, RHAG, RHCE, RIMS3, RIPOR1, RIPPLY2, RIT2, RMND5A,
RNASE10, RNASE12, RNF169, RNF180, RNF26, RNF43, ROBO1, ROBO4, ROR1, RORC, RP1, RPA4, RPL17P39, RPS18, RPS6KA2, RPS6KB1, RSPH1, RSRC2, RTCA, RTKN2, RTL1, RTN1, RUFY1, RUNDC3B, RUNX1T1,
RXFP1, RXRG, RYR1, RYR2, RYR3, SACS, SAMD1, SAMD11, SAMSN1, SBNO1, SCAPER, SCGB1C1, SCML2, SCN10A, SCN1A, SCN2A, SCN3A, SCN5A, SCN7A, SCTR, SDF4, SDK1, SDR9C7, SEC16A, SELP,
SEMA3A, SEMA3B, SEMA3E, SEMA4A, SEMA4C, SEMA4F, SEMA6A, SEMA6C, SEPSECS, SEPTIN9, SERINC2, SERPINA5, SERPINB10, SESN3, SESTD1, SETBP1, SETD1A, SEZ6L, SGCA, SGCD, SGK1, SGK3, SGMS1, SH2D7, SH3BP4,
SH3RF3, SH3TC1, SHC4, SHISAL1, SHOX2, SHROOM2, SI, SIGLEC1, SIGLEC10, SIGLEC12, SIPA1L2, SLAMF7, SLAMF8, SLC10A2, SLC10A4, SLC10A6, SLC15A2, SLC17A5, SLC17A6, SLC19A1, SLC22A11, SLC22A14, SLC22A17, SLC22A24, SLC24A5,
SLC25A13, SLC25A32, SLC25A33, SLC25A52, SLC26A10P, SLC26A2, SLC26A7, SLC29A3, SLC2A14, SLC2A3, SLC2A9, SLC34A2, SLC36A2, SLC38A12, SLC3A1, SLC3A2, SLC44A5, SLC46A2, SLC4A11, SLC4A2, SLC4A3, SLC4A5, SLC4A8, SLC4A9, SLC5A11,
SLC5A5, SLC5A9, SLC6A15, SLC6A17, SLC6A5, SLC8A1, SLC8A3, SLC9A4, SLC9A5, SLC9C1, SLCO1B1, SLCO5A1, SLFN11, SLIT3, SLITRK1, SLITRK2, SLITRK5, SLU7, SLX4, SMARCA4, SMARCE1, SMC2, SMC5, SMCHD1, SMCP,
SMG7, SMOC2, SMPD1, SMPDL3B, SMTN, SMYD1, SMYD5, SNAI1, SNAPC5, SNED1, SNX33, SORCS1, SORCS2, SORD, SOWAHA, SOX30, SP4, SPART, SPATA12, SPATA17, SPATA31D1, SPATA31D4, SPATC1, SPATS2L, SPECC1L,
SPEM1, SPINK2, SPINT1, SPPL2C, SPRED1, SPRY1, SPTA1, SPTB, SPTBN5, SPTY2D1, SQSTM1, SRPK3, SRR, SRRM1, SRRM2, SRSF1, SRSF4, SSBP2, SSH2, ST6GAL2, ST6GALNAC5, STAB2, STARD8, STAT5A, STK11,
STK11IP, STK32A, STOX1, STOX2, STRA6, STX18, SUGT1, SUPT6H, SUSD2, SV2A, SV2B, SVEP1, SYCP2L, SYN3, SYNE1, SYNM, SYNPR, SYT1, SYT12, SYT15, SYT5, SYT8, TAAR1, TACC1, TACC2,
TAF1D, TAF5L, TANC2, TANGO6, TARBP2, TAS1R2, TAS2R10, TAS2R13, TAS2R16, TBC1D10B, TBC1D14, TBC1D22A, TBC1D26, TBX20, TBX4, TCAP, TCF7, TCHH, TCP1, TCP11, TCP11L1, TEAD4, TECPR1, TECPR2, TECRL,
TENM1, TEP1, TET3, TEX11, TEX13A, TFCP2L1, TG, TGFBR1, TGFBRAP1, TGM7, TGS1, THADA, THAP9, THBS4, THEM4, THRAP3, THSD7B, TKFC, TKTL2, TLL1, TM9SF3, TM9SF4, TMCO4, TMEFF2, TMEM117,
TMEM132D, TMEM161B, TMEM184B, TMEM200C, TMEM205, TMEM209, TMEM63A, TMEM63B, TMEM63C, TMEM82, TMF1, TMPO, TMPRSS15, TMPRSS7, TMX2, TNKS2, TNN, TNNI3K, TNNT2, TNRC6A, TNS1, TNXB, TOGARAM1, TOX4, TP53,
TPCN2, TPR, TRANK1, TRAPPC9, TRERF1, TRIM11, TRIM2, TRIM7, TRIO, TRMT13, TRMT9B, TRPC1, TRPC3, TRPC4, TRPM3, TRPM4, TRPM8, TRPS1, TRPV1, TRPV2, TRRAP, TSC22D1, TSEN34, TSGA10IP, TSGA13,
TSNAXIP1, TSPAN19, TSPOAP1, TTC12, TTC21B, TTL, TTLL2, TTLL4, TTLL5, TTN, TUBB4B, TUBGCP2, TUT7, TXK, TYRP1, UBE2F, UBE2O, UBE3A, UBIAD1, UBR5, UCP1, UFC1, UGDH, UGGT1, UGGT2,
UGT1A1, UGT1A10, UGT1A3, UGT1A4, UGT1A5, UGT1A6, UGT1A7, UGT1A8, UGT1A9, UGT2A3, UGT2B17, UGT3A2, UMODL1, UNC13C, UNC5D, UNC79, UNC80, UPF2, UQCRH, USH2A, USP16, USP19, USP29, USP37, USP49,
USP54, USP9X, UTP25, UTRN, VAV3, VCAN, VCP, VIM, VPS13A, VPS18, VWA2, VWF, WASF3, WASHC5, WDFY3, WDFY4, WDR25, WDR36, WDR72, WFDC1, WFDC9, WHRN, WIPF1, WNK1, WNT3,
WNT4, WNT5B, WNT7A, XIRP1, XIRP2, XPNPEP3, XPO1, XPOT, XPR1, XRCC5, XRN1, XXYLT1, XYLT1, YIPF2, YTHDC1, YTHDF1, ZBED4, ZBTB14, ZBTB18, ZBTB21, ZBTB3, ZC3H6, ZFHX2, ZFHX4, ZFPM2,
ZFR2, ZFYVE16, ZFYVE26, ZFYVE9, ZIC1, ZIC4, ZKSCAN2, ZMIZ2, ZNF177, ZNF184, ZNF197, ZNF208, ZNF23, ZNF257, ZNF268, ZNF292, ZNF333, ZNF382, ZNF385B, ZNF398, ZNF407, ZNF43, ZNF436, ZNF440, ZNF461,
ZNF507, ZNF512, ZNF518B, ZNF519, ZNF521, ZNF534, ZNF559, ZNF598, ZNF607, ZNF608, ZNF609, ZNF653, ZNF654, ZNF671, ZNF672, ZNF676, ZNF711, ZNF729, ZNF746, ZNF750, ZNF804A, ZNF804B, ZNF831, ZNF860, ZNF875,
ZNF90, ZNF99, ZP1, ZP4, ZPLD1, ZRANB2, ZWINT
